# abnormal circulating creatinine level

Organism: Mus musculus
Source: Mouse Genome Informatics, Mammalian Phenotype annotations of single-gene genotypes
Further genes annotated only to more specific terms: 333

anomaly in the blood concentration of this product of creatine catabolism; abnormal levels indicative of renal dysfunction

Genes whose perturbation gives this phenotype (3):
- Jak1 (Janus kinase 1): Jak1<M1Mhda>/Jak1<+> PMID:23791841
- Mep1a (meprin 1 alpha): Mep1a<tm1Bond>/Mep1a<tm1Bond> PMID:18971209
- Pkd1 (polycystin 1, transient receptor potential channel interacting): Pkd1<tm1Jzh>/Pkd1<+> PMID:9988265

Identifier: MP:0005328
Synonyms: abnormal blood creatinine level
Parent terms: is a abnormal circulating amino acid level
Child terms with annotated genes: increased circulating creatinine level (225); decreased circulating creatinine level (112)
